Organism: Xenopus laevis
Source: Alliance of Genome Resources disease annotations
Evidence codes: IEA electronic annotation

Associated genes (2):
- tpm2.L (tropomyosin 2 L homeolog): implicated via orthology, IEA based on TPM2 (Hsa)
- tpm2.S (tropomyosin 2 S homeolog): implicated via orthology, IEA based on TPM2 (Hsa)

Disease: congenital myopathy 4A
A congenital myopathy that is characterized by skeletal muscle weakness, particularly in the muscles of the shoulders, upper arms, hips, and thighs.
Identifier: DOID:0080102
Synonyms: CFTD; CMYO4A; congenital fiber-type disproportion; congenital myopathy 4A, autosomal dominant; congenital myopathy with fiber-type disproportion; SEPN1-related disorders
Parent terms: is a autosomal dominant disease; is a physical disorder; is a congenital myopathy
